COPII vesicle coat assembly
Rattus norvegicus, Gene Ontology annotations

The addition of COPII proteins and adaptor proteins to ER membranes during the formation of transport vesicles, forming a vesicle coat.

Identifier: GO:0048208
Synonyms: COPII coating of ER-derived vesicle; COPII vesicle coat formation; COPII vesicle coating
Parent terms: is a vesicle coat assembly; is a protein-containing complex assembly; part of COPII-coated vesicle budding
Aspect: biological process
Evidence codes: IBA biological aspect of ancestor; IDA direct assay; IEA electronic annotation; ISO sequence orthology; ISS sequence or structural similarity

Genes annotated directly (12):
- Cul3 (cullin 3): involved in, ISS; IEA; ISO
- Klhl12 (kelch-like family member 12): involved in, ISS; IBA; ISO
- Lrrk2 (leucine-rich repeat kinase 2): involved in, IEA; ISO
- Mapk15 (mitogen-activated protein kinase 15): involved in, ISS; ISO
- Mia3 (MIA SH3 domain ER export factor 3): involved in, ISO
- Pdcd6 (programmed cell death 6): involved in, ISS; IEA; ISO
- Pef1 (penta-EF hand domain containing 1): involved in, ISS; IBA; ISO
- Preb (prolactin regulatory element binding): involved in, IDA PMID:11422940; ISO
- Sar1a (secretion associated, Ras related GTPase 1A): involved in, IEA; ISO
- Sar1b (secretion associated, Ras related GTPase 1B): involved in, ISS; IEA; ISO
- Sec16a (SEC16 homolog A, endoplasmic reticulum export factor): involved in, IEA; ISO
- Tfg (trafficking from ER to golgi regulator): involved in, IEA
